# WB 64

Organism: Homo sapiens
Source: Probes & Drugs

Targets (15):
- ALDH1A1 (aldehyde dehydrogenase 1 family member A1): biochemical pActivity 4.66
- APEX1 (apurinic/apyrimidinic endodeoxyribonuclease 1): biochemical pActivity 5.4
- CHRM1 (cholinergic receptor muscarinic 1): biochemical pActivity 6.4
- CHRM2 (cholinergic receptor muscarinic 2): biochemical pActivity 7.86
- CYP3A4 (cytochrome P450 family 3 subfamily A member 4): biochemical pActivity 5.6
- FBXO3 (F-box protein 3): biochemical pActivity 4.75
- HK1 (hexokinase 1): biochemical pActivity 4.75
- HPGD (15-hydroxyprostaglandin dehydrogenase): biochemical pActivity 4.55
- HSD17B10 (hydroxysteroid 17-beta dehydrogenase 10): biochemical pActivity 4.5
- IMPA1 (inositol monophosphatase 1): biochemical pActivity 5.0
- KDM4E (lysine demethylase 4E): biochemical pActivity 4.45
- KMT2A (lysine methyltransferase 2A): biochemical pActivity 4.5
- NFKB1 (nuclear factor kappa B subunit 1): biochemical pActivity 7.15
- POLB (DNA polymerase beta): biochemical pActivity 5.62
- RECQL (RecQ like helicase): biochemical pActivity 4.4
